# hepatopancreatic ampulla

Organism: Danio rerio
Source: ZFIN single-gene phenotypes, by affected structure or process
Aspect: zebrafish anatomy

Ampulla formed by the union of the pancreatic duct and the common bile duct where they enter the intestine.

Genes whose perturbation gives this phenotype (2):
- efnb2a (ephrin B2a): (separated from common bile duct) efnb2a<hu3393/hu3393> ZDB-PUB-191121-3; (bifurcated) efnb2a<hu3393/hu3393> ZDB-PUB-191121-3
- ephb3b (eph receptor B3b): (bifurcated) ephb3b<nim27/nim27> ZDB-PUB-191121-3

Identifier: ZFA:0005167
Synonyms: ampulla of Vater; papilla Vateri
Parent terms: is a digestive system duct; part of digestive system
